# OxyR iModulon

Organism: Escherichia coli K-12 MG1655
Source: iModulonDB, dataset modulome
Method: independent component analysis of an RNA expression compendium
Expression variance explained: 0.10%

Member genes:
- yaaA (b0006): peroxide stress resistance protein YaaA [Function unknown]
- hemH (b0475): ferrochelatase [Coenzyme transport and metabolism]
- ahpC (b0605): alkyl hydroperoxide reductase, AhpC component [Post-translational modification, protein turnover,and chaperones]
- ahpF (b0606): alkyl hydroperoxide reductase, AhpF component [Post-translational modification, protein turnover,and chaperones]
- fur (b0683): DNA-binding transcriptional dual regulator Fur [Transcription]
- dps (b0812): stationary phase nucleoid protein that sequesters iron and protects DNA from damage [Inorganic ion transport and metabolism]
- grxA (b0849): reduced glutaredoxin 1 [Post-translational modification, protein turnover,and chaperones]
- ybjC (b0850): DUF1418 domain-containing protein YbjC [Function unknown]
- nfsA (b0851): NADPH-dependent nitroreductase NfsA [Energy production and conversion]
- clpS (b0881): specificity factor for ClpA-ClpP chaperone-protease complex [Function unknown]
- trxB (b0888): thioredoxin reductase [Post-translational modification, protein turnover,and chaperones]
- bhsA (b1112): DUF1471 domain-containing multiple stress resistance outer membrane protein BhsA [Cell wall/membrane/envelope biogenesis]
- mdtK (b1663): multidrug efflux pump MdtK [Inorganic ion transport and metabolism]
- sufA (b1684): iron-sulfur cluster insertion protein SufA [Function unknown]
- xthA (b1749): exodeoxyribonuclease III [Replication, recombination and repair]
- yobF (b1824): DUF2527 domain-containing protein YobF [Function unknown]
- yeiB (b2152): DUF418 domain-containing protein YeiB [Function unknown]
- folE (b2153): GTP cyclohydrolase 1 [Nucleotide transport and metabolism]
- hemF (b2436): coproporphyrinogen III oxidase [Coenzyme transport and metabolism]
- mltF (b2558): membrane-bound lytic murein transglycosylase F [Cell wall/membrane/envelope biogenesis]
- trxC (b2582): reduced thioredoxin 2 [Post-translational modification, protein turnover,and chaperones]
- yfiP (b2583): conserved protein YfiP [Function unknown]
- glpE (b3425): thiosulfate sulfurtransferase GlpE [Inorganic ion transport and metabolism]
- ccp (b3518): cytochrome c peroxidase [Energy production and conversion]
- treF (b3519): cytoplasmic trehalase [Carbohydrate transport and metabolism]
- katG (b3942): hydroperoxidase I [Inorganic ion transport and metabolism]
- yijE (b3943): cystine exporter [Amino acid transport and metabolism]
- pgi (b4025): glucose-6-phosphate isomerase [Nucleotide transport and metabolism]

Regulator: OxyR
Function: Oxidative stress response, especially peroxide
Category: Redox Stress
Overlap with the known regulon: precision 39%, recall 38%
